Organism: Mus musculus
Source: ChIP-Atlas target genes
Method: ChIP-seq peaks within 1 kb of the transcription start site, averaged over public experiments; at most 1,000 genes are listed

Genes ranked by mean peak score (32):
Crebzf, Rps29, Oasl1, Polr2a, Prdx1, Srsf7, Plekhg1, Asmt, Mtrnr2l7, Nabp1, Hnrnpab, Atf2, Tfrc, Gadd45b, Ier2, Npm2, Slc1a5, Arrdc3, Ints6, Chd2, Fn1, Mbtps1, Ing1, H4f16, Tsc22d1,
Dynll1, Sde2, Gtf3c6, Kat6a, Tti2, Gtf2a1, Rps26

Factor: Drosha (drosha, ribonuclease type III)
